Ccdc127
Mus musculus, miEAA, miRTarBase mature

microRNAs (33):
mmu-miR-511-5p, mmu-miR-431-5p, mmu-miR-297c-5p, mmu-miR-3097-3p, mmu-miR-10b-5p, mmu-miR-297b-5p, mmu-miR-1195, mmu-miR-324-3p, mmu-miR-669h-3p, mmu-miR-297a-5p, mmu-miR-300-3p, mmu-miR-881-3p, mmu-miR-669e-5p, mmu-miR-3082-5p, mmu-let-7b-5p, mmu-miR-298-5p, mmu-miR-706, mmu-miR-3572-3p, mmu-miR-804, mmu-miR-345-5p, mmu-miR-363-5p, mmu-miR-532-5p, mmu-miR-3089-5p, mmu-miR-136-5p, mmu-miR-675-3p,
mmu-miR-7b-5p, mmu-miR-717, mmu-miR-694, mmu-miR-10a-5p, mmu-miR-339-5p, mmu-miR-665-3p, mmu-miR-669k-3p, mmu-miR-709
